Organism: Homo sapiens
Source: Orphanet rare diseases and associated genes

Associated genes (1):
- SYT2 (synaptotagmin 2): disease-causing germline mutation(s), PMID:25192047

Disease: Autosomal dominant congenital myasthenic syndrome due to defective synaptic vesicles exocytosis
Identifier: ORPHA:716908
Parent terms: is a Congenital myasthenic syndrome due to defective synaptic vesicles exocytosis
